Organism: Homo sapiens
Source: Enrichr library Transcription Factor PPIs
Set type: proteins that physically interact with the named protein or belong to its complex

Genes (13):
SCAND1, EFEMP2, SERPING1, NME7, DVL2, TRIM41, SUFU, TRIM3, PCBD1, SPG21, ZNF20, ZNF446, ZSCAN1

Gene list: ZNF263
